GO term: vacuolar proton-transporting V-type ATPase complex
Species: Danio rerio
Database: Gene Ontology annotations
Description: A proton-transporting two-sector ATPase complex found in the vacuolar membrane, where it acts as a proton pump to mediate acidification of the vacuolar lumen.
Identifier: GO:0016471
Synonyms: vacuolar hydrogen-translocating V-type ATPase complex
Parent terms: is a proton-transporting V-type ATPase complex; part of vacuolar membrane
Child terms with annotated genes: vacuolar proton-transporting V-type ATPase, V0 domain (7); vacuolar proton-transporting V-type ATPase, V1 domain (7)
Aspect: cellular component
Evidence codes: IBA biological aspect of ancestor; IEA electronic annotation; ISS sequence or structural similarity

Genes annotated directly (2):
- vma22 (vacuolar ATPase assembly factor VMA22): part of, ISS; IBA
- atp6v1g1 (ATPase H+ transporting V1 subunit G1): part of, IEA

Genes annotated directly: part of, IBA (6):
atp6v0a1a, atp6v0a1b, atp6v0a2a, atp6v0d1, si:ch73-173p19.2, tcirg1a

Further genes annotated to more specific terms (8):
- atp6v1ab (ATPase H+ transporting V1 subunit Ab)
- atp6v1c1a (ATPase H+ transporting V1 subunit C1a)
- atp6v1c1b (ATPase H+ transporting V1 subunit C1b)
- atp6v1c2 (ATPase H+ transporting V1 subunit C2)
- atp6v1e1a (ATPase H+ transporting V1 subunit E1a)
- atp6v1h (ATPase H+ transporting V1 subunit H)
- rnaseka (ribonuclease, RNase K a)
- rnasekb (ribonuclease, RNase K b)
